Organism: Homo sapiens
Source: Alliance of Genome Resources disease annotations
Evidence codes: IAGP association of genotype and phenotype; IEA electronic annotation

Associated genes (3):
- DDX11 (DEAD/H-box helicase 11): implicated, IAGP | implicated via orthology, IEA based on CHL1 (Sce), ddx11 (Dre)
- DDX11L8 (DEAD/H-box helicase 11 like 8 (pseudogene)): implicated via orthology, IEA based on CHL1 (Sce), ddx11 (Dre)
- DDX12P (DEAD/H-box helicase 12, pseudogene): implicated via orthology, IEA based on CHL1 (Sce), ddx11 (Dre)

Disease: Warsaw breakage syndrome
A syndrome mainly characterized by severe congenital microcephaly, growth restriction, and sensorineural hearing loss due to cochlear hypoplasia and that has material basis in homozygous or compound heterozygous mutation in the DDX11 gene on chromosome 12p11.
Identifier: DOID:0060535
Synonyms: WABS
Parent terms: is a autosomal recessive disease; is a syndrome; is a Chromosome Breakage
